Set: MP_ABNORMAL_CELL_DIFFERENTIATION
Species: Mus musculus
Database: MSigDB 2026.2.Mm, Mammalian Phenotype Ontology
Description: anomaly in the process whereby relatively unspecialized cells, e. g. embryonic or regenerative cells, acquire specialized structural and/or functional features that characterize the cells, tissues, or organs of the mature organism or some other relatively stable phase of the organism's life history
Exact source: MP:0005076

Members (809):
1700028K03Rik, 4930447C04Rik, Abcg1, Abcg5, Abhd5, Abi3bp, Acvr1b, Adam8, Adgrg1, Adgrg6, Adora3, Adrb2, Adrm1, Agbl4, Aipl1, Akap1, Akr1a1, Aldh1b1, Ambp, Ank, Ank2, Ankrd31, Ano5, Ap1s2, Apaf1,
Apol6, Arfgef1, Arhgap26, Arhgap32, Arhgef11, Arid4a, Asah1, Asap1, Ascl1, Asnsd1, Atf4, Atm, Atoh7, Atp2a2, Atp2b2, Atp6v0d2, Atp6v1h, Atr, Auts2, Avil, Axin2, Azi2, B4gat1, Basp1, Batf3,
Bax, Bbln, Bcl11a, Bcl2, Bclaf1, Bdnf, Bhlhe22, Bloc1s2, Bmi1, Bmp15, Bmp8b, Bmpr1b, Brinp1, Brwd1, Bscl2, Bub1b, C1galt1, C1qtnf4, Cacna1d, Cacng2, Camk4, Capza2, Casp2, Cbfb, Cbs,
Cby1, Ccdc88a, Ccdc92, Ccn3, Ccnb1ip1, Ccnb3, Ccny, Ccr2, Cd40lg, Cd44, Cd47, Cd82, Cd9, Cdc20, Cdc23, Cdc25b, Cdk14, Cdk2, Cdk5r1, Cdk5rap2, Cdkn1b, Cdkn2c, Cebpb, Cebpd, Cebpe,
Celf2, Celsr3, Cenpv, Cep250, Cep63, Chd7, Chd9, Chn1, Chn2, Chrna7, Chst14, Chuk, Cks2, Cldn18, Clec11a, Clec2d, Clp1, Clpp, Clspn, Cnn1, Cnot3, Cnr1, Cntd1, Cntf, Cntn1,
Col1a1, Coprs, Cpeb1, Cpeb4, Crb1, Creb3l1, Crebbp, Crppa, Crtac1, Csf1, Csf1r, Csf3r, Cxcr2, Cxxc5, Cyp27b1, Dcc, Dclk1, Dcstamp, Ddx4, Dicer1, Dido1, Dkk2, Dlg5, Dll1, Dlx5,
Dmc1, Dmd, Dmp1, Dnd1, Dnmt3l, Dpysl3, Dsc1, Dscam, Dusp1, Dync1h1, E2f1, Ebf2, Edn2, Eef2k, Efhd1, Efna2, Efnb2, Efnb3, Egfr, Eif4g2, Elavl2, Elavl4, Elp2, Eml1, En1,
Enah, Enpp2, Epha4, Epha8, Ephb1, Ephb2, Ephb3, Epsti1, Erbb2, Erbb3, Esr1, Esrra, Evc2, Exo1, Exosc10, Fads2, Fancc, Fancl, Fblim1, Fbxo43, Fbxo45, Fcgr1, Ferd3l, Fetub, Fev,
Fezf1, Fezf2, Ffar4, Fgf13, Fgf18, Fgf2, Fgfr2, Fgfr3, Figla, Fkbp8, Fkrp, Fmn2, Fmr1, Fndc3b, Fos, Fosl2, Foxa2, Foxc1, Foxg1, Foxl2, Foxo3, Foxp2, Fshr, Fst, Fzd4,
Fzd9, G0s2, Gab2, Gap43, Gas5, Gata1, Gata3, Gatad2b, Gbx2, Gcgr, Gcm1, Gcm2, Gdap1, Gdf11, Gdf9, Gdpd5, Gfi1, Gfi1b, Git2, Gja1, Gja4, Gkn2, Gli2, Gli3, Gmnn,
Gnat2, Gnb1, Gnptab, Gp1ba, Gpc3, Gphn, Gpm6a, Gpr3, Gpr34, Gpr37l1, Gpr55, Gpr68, Gpsm2, Grhl3, Gsk3b, Gsn, Gsx2, Gt(ROSA)26Sor, Gulo, Gulp1, Hcst, Hes1, Hes5, Hfm1, Hhex,
Hivep3, Hmga2, Hmmr, Hnrnpa3, Hnrnpab, Hormad1, Hormad2, Hoxa2, Hoxb1, Hoxb13, Hprt1, Hr, Hsf1, Hsf2, Hsf2bp, Hsp90b1, Hspa5, Hspg2, Id1, Id2, Id4, Ifitm5, Ifngr1, Ifrd1, Ifrd2,
Ift27, Igf2, Igf2bp1, Ikzf1, Il10, Il10rb, Il11, Il13, Il17ra, Il17rb, Il1rn, Il20ra, Il3, Il4, Il6, Il6st, Ildr2, Immp2l, Inha, Inpp4b, Inpp5d, Insig1, Insm1, Irf6, Irs1,
Irs2, Itgb5, Itgb8, Itih5, Jag1, Jak2, Jak3, Jdp2, Jup, Kash5, Kdf1, Kdm2a, Kdm3b, Kdm6b, Kidins220, Kif18a, Kif20b, Kif26a, Kif2a, Kif7, Kit, Kitl, Klf3, Klf7, Kmt2a,
Kmt2e, Krt2, Ksr1, L1cam, Lama1, Lamb2, Lamc1, Lbr, Lemd2, Lep, Lepr, Lfng, Lhb, Lhx5, Lhx6, Lhx8, Lif, Lin28a, Litchi, Llgl1, Lmna, Lmnb1, Lmx1a, Lnx1, Loxl2,
Lpin3, Lrig1, Lrrk2, Lsm14b, Ly6a, Mad2l2, Mafg, Majin, Manf, Map1b, Map3k1, Map3k12, Mapk14, Mapk8ip3, Mapt, Marf1, Mbd1, Mboat7, Mcemp1, Mcidas, Mcm8, Mcm9, Mcmdc2, Mcph1, Mecom,
Megf8, Mei1, Meikin, Meiob, Meioc, Meiosin, Men1, Mesp2, Met, Mettl14, Mib1, Mir142hg, Mir185, Mir188, Mir223, Mir592, Misfadt, Mlh1, Mlh3, Mmd, Mmp14, Mmp24, Mmp9, Mnx1, Morc2b,
Mos, Mpig6b, Mrtfb, Msh4, Msh5, Msmp, mt-Tk, Mtnr1a, Musk, Mxra7, Myb, Mycbp2, Myd88, Myh9, Mymk, Mymx, Myog, Naa10, Nbeal2, Nbn, Nbr1, Ncald, Ncam1, Ncl, Ncoa3,
Ncor2, Nde1, Ndst2, Nefh, Nefm, Neil3, Nemp1, Nes, Neurod1, Neurog2, Nfia, Nfkb2, Nfkbia, Ngef, Ngfr, Ninj2, Nipal4, Nipbl, Nkx2-1, Nkx2-2, Nkx2-9, Nlrp2, Nlrp3, Nlrp4f, Nmnat2,
Nobox, Nos1, Nos2, Nos3, Notch2, Notch3, Npm1, Npm2, Nppc, Npr2, Npy1r, Nr1d1, Nr2e1, Nr2f1, Nr3c1, Nr4a3, Nr5a1, Nras, Nrg1, Nrip1, Nrn1, Nrp1, Nrp2, Ntf5, Ntn1,
Ntrk1, Ntrk2, Numb, Oca2, Olig2, Olig3, Oscar, P2ry2, Pabpc1l, Pabpn1l, Padi6, Pafah1b1, Pak3, Pak4, Patl2, Pax2, Pax6, Pcnt, Pcsk2, Pde3a, Pde4b, Pde6b, Pdk4, Pdx1, Peg3,
Pepd, Pex10, Pex11b, Phgdh, Phox2a, Phox2b, Pianp, Pirb, Pitx2, Pla2g3, Pla2g4a, Plcd1, Plcg2, Plek2, Plscr1, Plxna3, Plxna4, Plxnb2, Pmepa1, Pofut2, Polb, Pomgnt1, Pomgnt2, Pou2f3, Pou4f3,
Ppara, Ppard, Pparg, Prdm1, Prdm8, Prdm9, Prdx3, Prkaa1, Prkab1, Prkcd, Prlr, Prmt7, Prnp, Prokr2, Prpf40b, Prph2, Prr19, Psen1, Ptbp2, Ptch1, Ptf1a, Ptger2, Ptger4, Ptgs1, Ptgs2,
Pthlh, Ptma, Ptpn11, Ptprc, Ptpre, Ptprf, Ptprs, Ptprt, Pycr2, Rab33b, Rabggta, Rac2, Rad21, Rad21l, Rad51c, Ranbp1, Ranbp10, Ranbp9, Rasa3, Rasip1, Rassf2, Rassf9, Rb1, Rbfox3, Rbl2,
Rbm46, Rec114, Rec8, Redic1, Reep1, Reln, Ret, Rgs10, Rgs18, Rhoq, Ripk4, Rnase2a, Rnf111, Rnf114, Rnf7, Robo1, Robo2, Robo3, Ror1, Rora, Rptor, Rs1, Rspo1, Rtel1, Rtn4,
Rtn4r, Runx1, Runx2, Runx3, Satb2, Sav1, Sbno2, Scarb1, Sel1l, Selenow, Sema3a, Sema3f, Sema7a, Senp1, Sfn, Sfrp2, Sgo2a, Sgpp1, Sh2b1, Sh2b3, Sh2d3c, Sh3bp2, Sh3pxd2b, Shtn1, Siglec15,
Siglecf, Sik2, Sik3, Silc1, Sin3b, Skor2, Slx4, Smarca1, Smarcad1, Smc1b, Smpd1, Sohlh1, Sohlh2, Sox10, Sox11, Sox15, Sox2, Sox3, Sp3, Spata22, Spdya, Spg21, Spi1, Spidr, Spin1,
Spo11, Sqstm1, Srrm4, St14, Stag3, Stat1, Stat5a, Stk11, Stmn2, Stra8, Suco, Sun1, Syce1, Syce2, Syce3, Sycp2, Sycp2l, Sycp3, Syk, Syn3, Syne2, Taf4b, Taf7l, Tamalin, Tarm1,
Tbc1d24, Tbpl2, Tbx1, Tbx22, Tchp, Tdo2, Tdrd1, Tecr, Tent5b, Terb1, Terb2, Terc, Tert, Tet1, Tet2, Tex12, Tgfb1, Tgfbr3l, Thap1, Thoc2, Thumpd1, Tle3, Tlr2, Tlr4, Tm4sf19,
Tm9sf5, Tmem119, Tmem161b, Tmem178, Tmem182, Tmem53, Tmem64, Tmtc3, Tnfrsf11a, Tnfrsf11b, Tnfsf14, Tnfsf15, Tnik, Tob1, Tob2, Tpbg, Tpsab1, Tpsb2, Traf6, Trim37, Trim71, Trim9, Trip13, Trp53, Trp53bp2,
Trp63, Trp73, Ttl, Tuba4a, Tubb3, Tuft1, Twist1, Twist2, Tyk2, Tyrobp, Ubb, Ube2s, Ube3a, Uchl1, Uchl5, Unc5d, Upf3b, Usp1, Usp22, Vax1, Vax2, Vcp, Vdr, Vegfa, Vit,
Vrk1, Was, Wdfy3, Wdr48, Wdr62, Wls, Wnt4, Wt1, Wwox, Wwp1, Xylt1, Ybx2, Ythdc2, Zar1, Zar1l, Zbtb18, Zbtb20, Zbtb40, Zc3hc1, Zcchc17, Zcchc8, Zcwpw1, Zfp281, Zfp296, Zfp467,
Zfp516, Zfp521, Zfp750, Zfpm1, Zfx, Zfyve26, Zp1, Zp2, Zp3
